ESX1 (ESX homeobox 1)
Homo sapiens, ChEA3 tissue library, endocrine glands

Content: genes co-expressed with the factor in samples of this tissue

Co-expressed genes (300):
GS1-542M4.3, EPB42, RP11-700F16.2, CA8, SLC25A38P1, CCRL2, CD46P1, RPL12P30, ARG1, RP11-428F18.2, RP11-76H14.2, SEMG2, MTCYBP22, MEIKIN, TSPO2, CT45A6, TRIM10, RP11-47F1.1, COPS8P2, RP11-363H12.1, BTNL2, TRBV5-1, CIBAR1P1, RP11-42O15.2, ELOBP1,
RAD17P1, PDCL2, CTC-756D1.1, AC136612.1, CLIC4P1, RHAG, CR1L, VN1R48P, HIGD1AP16, FTLP15, HNRNPA1P41, GPHA2, ABCC13, GYPB, SPTA1, DMRTB1, RP11-147K6.1, SMIM45, NOL4, AC004019.10, SLC17A4, AC005086.1, CTD-2313D3.1, H3C4, BPGM,
SERPINI1, EEF1A1P27, RP11-791G16.2, EFCAB8, CRIP3, RP11-350E12.5, SMIM5, PTGES3P3, FRG1FP, GPR22, PHOSPHO1, TMCC2, HMBS, HBM, IPO8P1, SDCBPP3, GYPA, RP11-347H15.5, AC019129.1, PAX4, RP11-64D22.1, CCDC174, SLC22A4, LINC03040, H1-12P,
RPLP0P7, ABCG2, RPL7P24, TMCO5B, RP1-102E24.1, RP11-1018J11.1, UBBP5, ZNF746, KLHL34, TCP11L2, NFE2, IBA57, RP11-270C12.3, CT47A12, DYDC2, ICAM4, GRAP2, ACTG1P21, NKPD1, FTH1P20, NLRP7, GIP, DPM2, AL031664.1, DPCD,
RP1-99E18.2, ZCWPW1, ERICH3, AIRE, RP11-134E15.2, AC074121.4, LYL1, GSKIP, AHSP, CISD2, ERMAP, PIM1, NDUFB4P11, ASAH2, ELAVL3, HOXB5, ST6GALNAC1, RSPH9, IQCF1, NPM1P39, CYP1A2, HOXB13, RP11-402J6.3, OR8B5P, SLC8A2,
RPL30P4, NPFF, VWCE, FECH, RP11-364B6.2, ZNF23, RP11-82H13.2, SIRT7, FAM182B, MLLT3, SACK1E, NPM1P25, ACSL6, CCNYL2, AC007040.11, RP11-218E15.1, RNF19A, ERICH1, ACTBP1, GPR146, RP3-507I15.1, TMIE, CAGE1, ZNF732, ZNF560,
SOX6, RP11-55K22.2, VCF2, USP15, RPS3AP25, SMIM1, SEPSECS, SULT1C5P, GYPE, RPL13AP25, H2AZP3, GABARAPL2, RP13-492C18.2, ARL4AP1, RP11-254A17.1, PRORY, TMEM200B, H2BC19P, TUBBP6, TNRC18P3, PPIAP31, MAP2K3, ACHE, CNGB1, SDE2,
TCEAL6, ANKRD9, AL513412.1, USP6, HBQ1, RP11-548H18.2, GAB1, SLC4A1, MOSPD1, OR4A14P, HERC2P9, FAM162B, CTD-3092A11.1, NPRL3, SLC6A9, TTBK1, MIGA1, DYNC1LI1, MPP1, AC074141.3, TRIM23, GATA1, RP3-468K18.7, RAB3IL1, RPL31P11,
RP11-571F15.2, NMUR1, CASP10, NKD2, ZNF517, ZMYM6, OSBP2, MOB1B, DCAF12, TERF2IP, F2RL2, CCDC13, ZNRD2, ARL4A, CHURC1, ANKRD55, TMEM131L, GID8, SORBS1, DCUN1D1, ELOA2, CCDC66, CYP4F62P, RP3-454G6.2, INTS6L,
CNTD1, BMP2K, CCNDBP1, CDH8, CTC-340A15.1, YPEL3, ZNF80, CYP4X1, XPO7, AC092155.1, CEP250, COL19A1, RP11-466F5.6, MED21, TAT, TRAPPC6B, WDR46, FBXO9, PPIAL4G, CEACAM22P, BHMT, PPP2R2C, CNNM1, PDCD2, KRIT1,
SLC25A37, ACTL11P, GRIN2B, CDX1, BCL2L1, DCK, ACSBG1, HECTD3, EDA2R, ZNF534, OTC, KSR2, NPIPB11, FLACC1, MORN4, SLC7A3, PRR5-ARHGAP8, KLB, ANKRD7, HSPB9, SVBP, RPLP1P6, MFSD2B, SHD, RPS6KA6,
TPRXL, SERPINB5, TESPA1, MRPL47, NFIX, RBP7, RP11-468E2.4, RP11-570G20.1, ATOSB, CALB1, ASB7, TRIM71, IGSF9, DPEP3, PIM2, CD300E, BLVRB, MARCHF2, HBG1, MOG, USP32P2, GPC2, MAU2, CTB-134H23.3, DNAAF6
